Organism: Mus musculus
Source: Enrichr library MGI Mammalian Phenotype Level 4 2024
Set type: genes associated with a phenotype
Resource: http://www.informatics.jax.org/

Genes (9):
- Ap3d1 (adaptor-related protein complex 3, delta 1 subunit)
- Bloc1s6 (biogenesis of lysosomal organelles complex-1, subunit 6, pallidin)
- Dtnbp1 (dystrobrevin binding protein 1)
- Hps4 (HPS4, biogenesis of lysosomal organelles complex 3 subunit 2)
- Lyst (lysosomal trafficking regulator)
- Rab27a (RAB27A, member RAS oncogene family)
- Rab27b (RAB27B, member RAS oncogene family)
- Slc35d3 (solute carrier family 35, member D3)
- Slc7a11 (solute carrier family 7 (cationic amino acid transporter, y+ system), member 11)

Set: Decreased Platelet Serotonin Level MP:0004725
